Organism: Homo sapiens
Source: Enrichr library Orphanet Augmented 2021
Set type: genes associated with a disease
Resource: http://www.orphadata.org/

Genes (102):
ABCE1, ACTG1, ADAM17, AP4E1, ASCC3, ATP11C, BLTP2, C18orf54, CAPRIN1, CCNJ, CDV3, CHD4, CHD8, CNOT1, COPB1, CORO1C, CUL4B, DDX3X, DESI2, DHX15, DHX38, DHX9, EEF1A1, EEF2, EIF3A,
EIF4G2, ESYT1, EXOC2, FLNA, FOXO3B, FUBP3, G3BP1, GANAB, GCN1, GEMIN5, HEATR1, HNRNPK, IARS1, ICE1, ILF3, IPO7, IQGAP1, KPNB1, LMNB2, MAP3K7, MAPRE1, MCM3AP, MCMBP, MEX3C, MTA2,
MYH9, NCAPD2, NEDD1, NEMP1, NONO, NUP153, NUP160, NUP188, NUP205, NUP98, OXSR1, PDCD11, PDS5A, POLR2B, PRKDC, PRPF8, PTBP1, RBM12, RECQL, RFWD3, RIC1, RRP1B, SACS, SMARCA5, SMARCAD1,
SND1, STT3B, SUPT16H, TASOR2, TATDN2P2, TLN1, TMX2P1, TNPO1, TNPO3, TOPBP1, TPM4, TRAM2, TRIP12, TUBB, UBA2, UBQLN1, UGGT1, VCL, VCP, WASHC5, WDR1, XPO1, XPO5, XPOT, XRN2,
YME1L1, ZNF146

Gene set: Frontometaphyseal dysplasia ORPHA:1826
